UBE2U (Homo sapiens): relations recorded in curated interaction databases

UBE2U interacts with A1BG (BioGRID) [PMID 33961781]; A2M (BioGRID) [PMID 33961781]; AGT (BioGRID) [PMID 33961781]; AHSG (BioGRID) [PMID 33961781]; ALB (BioGRID) [PMID 33961781]; ANAPC11 (IntAct/BioGRID) [PMID 19690564]; APCS (BioGRID) [PMID 33961781]; APOA1 (BioGRID) [PMID 33961781]; APOA2 (BioGRID) [PMID 33961781]; APOA4 (BioGRID) [PMID 33961781]; APOB (BioGRID) [PMID 33961781]; ASXL2 (BioGRID) [PMID 19690564]; BARD1 (IntAct/BioGRID) [PMID 19690564]; BFAR (IntAct/BioGRID) [PMID 19690564]; C1QB (BioGRID) [PMID 33961781]; C3 (BioGRID) [PMID 33961781]; C4BPA (BioGRID) [PMID 33961781]; C5 (BioGRID) [PMID 33961781]; C9 (BioGRID) [PMID 33961781]; CADPS2 (IntAct/BioGRID) [PMID 19690564]; CBL (BioGRID) [PMID 31120930]; CFB (BioGRID) [PMID 33961781]; CFH (BioGRID) [PMID 33961781]; CGRRF1 (IntAct/BioGRID) [PMID 19690564]; CP (BioGRID) [PMID 33961781].
UBE2U interacts with DTX1 (IntAct/BioGRID) [PMID 19690564]; DZIP3 (IntAct/BioGRID) [PMID 19549727]; F2 (BioGRID) [PMID 33961781]; FGA (BioGRID) [PMID 33961781]; FGB (BioGRID) [PMID 33961781]; FGG (BioGRID) [PMID 33961781]; FN1 (BioGRID) [PMID 33961781]; GC (BioGRID) [PMID 33961781]; GNB2 (IntAct) [PMID 32814053]; GOLGA2 (IntAct/BioGRID) [PMID 21516116, 25416956]; HBB (BioGRID) [PMID 33961781]; HP (BioGRID) [PMID 33961781]; HPX (BioGRID) [PMID 33961781]; HRG (BioGRID) [PMID 33961781]; IGHM (BioGRID) [PMID 33961781]; IGLL5 (BioGRID) [PMID 33961781]; ITIH1 (BioGRID) [PMID 33961781]; ITIH2 (BioGRID) [PMID 33961781]; ITIH4 (BioGRID) [PMID 33961781]; KAT6A (IntAct/BioGRID) [PMID 19690564]; KLK6 (BioGRID) [PMID 33961781]; KNG1 (BioGRID) [PMID 33961781]; LCN2 (BioGRID) [PMID 33961781]; LRG1 (BioGRID) [PMID 33961781]; MDM2 (IntAct/BioGRID) [PMID 19690564].
UBE2U interacts with MIB1 (IntAct/BioGRID) [PMID 19690564]; MIB2 (IntAct/BioGRID) [PMID 19690564]; MID2 (IntAct/BioGRID) [PMID 19690564]; MKRN3 (BioGRID) [PMID 19549727]; MUL1 (IntAct/BioGRID) [PMID 19690564]; MVB12A (IntAct/BioGRID) [PMID 28514442, 33961781]; ORM1 (BioGRID) [PMID 33961781]; ORM2 (BioGRID) [PMID 33961781]; PCGF1 (IntAct/BioGRID) [PMID 19690564]; PCGF2 (IntAct/BioGRID) [PMID 19690564]; PCGF6 (IntAct/BioGRID) [PMID 19549727]; PJA1 (IntAct/BioGRID) [PMID 19690564]; PLG (BioGRID) [PMID 33961781]; PML (IntAct/BioGRID) [PMID 19690564]; PON1 (BioGRID) [PMID 33961781]; PPIA (BioGRID) [PMID 33961781]; PPP2R5A (BioGRID) [PMID 33961781]; PPP2R5B (BioGRID) [PMID 33961781]; PPP2R5C (BioGRID) [PMID 33961781]; PPP2R5D (BioGRID) [PMID 33961781]; PSMD10 (BioGRID) [PMID 33961781]; QDPR (BioGRID) [PMID 33961781]; RBCK1 (IntAct/BioGRID) [PMID 19549727]; RBP4 (BioGRID) [PMID 33961781]; RNF10 (IntAct/BioGRID) [PMID 19549727].
UBE2U interacts with RNF11 (IntAct/BioGRID) [PMID 19690564]; RNF113A (IntAct/BioGRID) [PMID 19690564]; RNF113B (BioGRID) [PMID 19690564]; RNF114 (IntAct/BioGRID) [PMID 19690564]; RNF125 (IntAct/BioGRID) [PMID 19549727]; RNF139 (IntAct/BioGRID) [PMID 19690564]; RNF14 (IntAct/BioGRID) [PMID 19690564]; RNF144B (IntAct/BioGRID) [PMID 19549727, 19690564]; RNF150 (IntAct/BioGRID) [PMID 19690564]; RNF166 (IntAct/BioGRID) [PMID 19690564]; RNF17 (IntAct/BioGRID) [PMID 19690564]; RNF170 (IntAct/BioGRID) [PMID 19690564]; RNF181 (IntAct/BioGRID) [PMID 19690564]; RNF2 (IntAct/BioGRID) [PMID 19690564]; RNF213 (BioGRID) [PMID 33842849]; RNF25 (IntAct/BioGRID) [PMID 19690564]; RNF26 (IntAct/BioGRID) [PMID 19690564]; RNF41 (IntAct/BioGRID) [PMID 19690564]; RNF5 (IntAct/BioGRID) [PMID 19690564]; RNFT1 (IntAct/BioGRID) [PMID 19690564]; RPSA (IntAct) [PMID 19549727]; SAA2 (BioGRID) [PMID 33961781]; SAA4 (BioGRID) [PMID 33961781]; SERPINA1 (BioGRID) [PMID 33961781]; SERPINA3 (BioGRID) [PMID 33961781].
UBE2U interacts with SERPINA6 (BioGRID) [PMID 33961781]; SERPINB3 (BioGRID) [PMID 33961781]; SERPINB4 (BioGRID) [PMID 33961781]; SERPINC1 (BioGRID) [PMID 33961781]; SERPIND1 (BioGRID) [PMID 33961781]; SERPINF1 (BioGRID) [PMID 33961781]; SERPINF2 (BioGRID) [PMID 33961781]; SERPING1 (BioGRID) [PMID 33961781]; SYVN1 (IntAct/BioGRID) [PMID 19690564]; TF (BioGRID) [PMID 33961781]; TRAIP (IntAct/BioGRID) [PMID 19690564]; TRIM15 (IntAct/BioGRID) [PMID 19549727]; TRIM2 (IntAct/BioGRID) [PMID 19690564]; TRIM23 (IntAct/BioGRID) [PMID 19549727]; TRIM24 (IntAct/BioGRID) [PMID 19690564]; TRIM27 (IntAct/BioGRID) [PMID 19549727]; TRIM28 (IntAct/BioGRID) [PMID 19690564]; TRIM3 (IntAct/BioGRID) [PMID 19690564]; TRIM32 (IntAct/BioGRID) [PMID 19549727, 25416956]; TRIM34 (IntAct/BioGRID) [PMID 19690564]; TRIM35 (IntAct/BioGRID) [PMID 19690564]; TRIM37 (IntAct/BioGRID) [PMID 19690564]; TRIM38 (IntAct/BioGRID) [PMID 19690564]; TRIM46 (IntAct/BioGRID) [PMID 19549727]; TRIM47 (IntAct/BioGRID) [PMID 19690564].
UBE2U interacts with TRIM5 (IntAct/BioGRID) [PMID 19549727]; TRIM54 (IntAct/BioGRID) [PMID 19690564]; TRIM63 (BioGRID) [PMID 19690564]; TRIM65 (IntAct/BioGRID) [PMID 19690564]; TRIM68 (IntAct/BioGRID) [PMID 19690564]; TRIM74 (IntAct/BioGRID) [PMID 19549727]; TSG101 (BioGRID) [PMID 33961781]; TTR (BioGRID) [PMID 33961781]; UBA1 (BioGRID) [PMID 30097011]; VHL (IntAct) [PMID 32814053]; VIM (BioGRID) [PMID 33961781]; VPS11 (IntAct/BioGRID) [PMID 19549727]; VPS28 (IntAct/BioGRID) [PMID 26186194, 28514442, 33961781]; VPS37C (BioGRID) [PMID 33961781]; VPS41 (IntAct/BioGRID) [PMID 19690564]; VTN (BioGRID) [PMID 33961781]; ZSWIM2 (IntAct/BioGRID) [PMID 19690564].